calcium-mediated signaling (GO:0019722)
Drosophila melanogaster, FlyEnrichr library GO Biological Process GeneRIF Predicted zscore

Set type: genes predicted for the term from their co-expression with genes already linked to it

Genes (89):
- AMPKalpha (AMP-activated protein kinase alpha subunit)
- AP-2alpha (Adaptor Protein complex 2, alpha subunit)
- Asx (Additional sex combs)
- Atx2 (Ataxin-2)
- bab2 (bric a brac 2)
- boss (bride of sevenless)
- bs (blistered)
- Ca-alpha1D (Ca[2+]-channel protein alpha[[1]] subunit D)
- cac (cacophony)
- Cadps (Calcium-dependent secretion activator)
- Calx (Na/Ca-exchange protein)
- CanA1 (Calcineurin A1)
- crb (crumbs)
- csw (corkscrew)
- ct (cut)
- Dab (Disabled)
- DCTN1-p150 (Dynactin 1, p150 subunit)
- didum (dilute class unconventional myosin)
- DMAP1 (DNA methyltransferase 1 associated protein 1)
- dnr1 (defense repressor 1)
- DopEcR (Dopamine/Ecdysteroid receptor)
- Dscam2 (Down syndrome cell adhesion molecule 2)
- EndoA (Endophilin A)
- Fife (fife)
- flfl (falafel)
- Frq1 (Frequenin 1)
- ftz-f1 (ftz transcription factor 1)
- Fur1 (Furin 1)
- GEFmeso (Guanine nucleotide exchange factor in mesoderm)
- GluClalpha (Glutamate-gated chloride channel subunit alpha)
- Gr33a (Gustatory receptor 33a)
- hiw (highwire)
- hppy (happyhour)
- Ir84a (Ionotropic receptor 84a)
- Khc-73 (Kinesin heavy chain 73)
- lap (like-AP180)
- Letm1 (Leucine zipper and EF-hand containing transmembrane protein 1)
- LIMK1 (LIM domain kinase 1)
- LpR2 (Lipophorin receptor 2)
- Mhcl (Myosin heavy chain-like)
- milt (milton)
- Mmp2 (Matrix metalloproteinase 2)
- Mob2 (Mob2)
- mon2 (monensin sensitivity 2)
- na (narrow abdomen)
- NaCP60E (Na channel protein 60E)
- Nmdar1 (NMDA receptor 1)
- nompC (no mechanoreceptor potential C)
- oc (ocelliless)
- Or49a (Odorant receptor 49a)
- Or83c (Odorant receptor 83c)
- oxt (peptide O-xylosyltransferase)
- pan (pangolin)
- pasha (partner of drosha)
- Pi4KIIIalpha (Phosphatidylinositol 4-kinase III alpha)
- Piezo (piezo)
- pyd (polychaetoid)
- qvr (quiver)
- Rab1 (Rab1)
- ras (raspberry)
- Rbp (RIM-binding protein)
- RhoGAP100F (Rho GTPase activating protein at 100F)
- rtp (retinophilin)
- sca (scabrous)
- Scr (Sex combs reduced)
- sdk (sidekick)
- sdt (stardust)
- Sh (Shaker)
- shot (short stop)
- siz (schizo)
- sky (skywalker)
- sli (slit)
- slo (slowpoke)
- spir (spire)
- Spt5 (Spt5)
- Srrm1 (Serine-arginine repetitive matrix 1)
- ssx (sister-of-Sex-lethal)
- su(Hw) (suppressor of Hairy wing)
- syd (sunday driver)
- Syn (Synapsin)
- Syt1 (Synaptotagmin 1)
- Syx1A (Syntaxin 1A)
- tay (tay bridge)
- trbl (tribbles)
- trio (trio)
- tutl (turtle)
- unc79 (uncoordinated 79)
- unc80 (uncoordinated 80)
- Vav (Vav guanine nucleotide exchange factor)
